TG(18:3(6Z,9Z,12Z)/14:1(9Z)/18:4(6Z,9Z,12Z,15Z))
Homo sapiens, Harmonizome dataset HMDB Metabolites of Enzymes

Link: http://www.hmdb.ca/metabolites/HMDB52951
Set type: metabolite
Association: protein-metabolite associations by manual literature curation
Measurement: association by literature curation

Genes (34):
- APOA1 (apolipoprotein A1)
- APOA4 (apolipoprotein A4)
- APOA5 (apolipoprotein A5)
- APOB (apolipoprotein B)
- APOC3 (apolipoprotein C3)
- APOE (apolipoprotein E)
- CD36 (CD36 molecule (CD36 blood group))
- CEL (carboxyl ester lipase)
- CES1 (carboxylesterase 1)
- CETP (cholesteryl ester transfer protein)
- CPT1A (carnitine palmitoyltransferase 1A)
- CPT1B (carnitine palmitoyltransferase 1B)
- CPT2 (carnitine palmitoyltransferase 2)
- DGAT1 (diacylglycerol O-acyltransferase 1)
- DGAT2 (diacylglycerol O-acyltransferase 2)
- LIPA (lipase A, lysosomal acid type)
- LIPC (lipase C, hepatic type)
- LIPE (lipase E, hormone sensitive type)
- LIPF (lipase F, gastric type)
- LIPG (lipase G, endothelial type)
- LPL (lipoprotein lipase)
- MGLL (monoglyceride lipase)
- MOGAT1 (monoacylglycerol O-acyltransferase 1)
- MOGAT2 (monoacylglycerol O-acyltransferase 2)
- MOGAT3 (monoacylglycerol O-acyltransferase 3)
- MTTP (microsomal triglyceride transfer protein)
- P4HB (prolyl 4-hydroxylase subunit beta)
- PLB1 (phospholipase B1)
- PNLIP (pancreatic lipase)
- PNLIPRP1 (pancreatic lipase related protein 1)
- PNLIPRP2 (pancreatic lipase related protein 2 (gene/pseudogene))
- PNPLA3 (patatin like domain 3, 1-acylglycerol-3-phosphate O-acyltransferase)
- PNPLA4 (patatin like domain 4, phospholipase and triacylglycerol lipase)
- SLC27A1 (solute carrier family 27 member 1)
